Organism: Homo sapiens
Source: MSigDB 2026.2.Hs, Human Phenotype Ontology

Members (6):
GDF5 CHSY1 NOG BHLHA9 ROR2 PTDSS1

Gene list: HP_PROXIMAL_FINGER_SYMPHALANGISM
Proximal finger symphalangism. The term proximal symphalangism refers to a bony fusion of the middle and proximal phalanges of the digits of the hand, in other words the proximal interphalangeal joint (PIJ) is missing which can be seen either on x-rays or as an absence of the proximal interphalangeal finger creases. [https://orcid.org/0009-0006-4530-3154]
Exact source: HP:0006152
